Gene set: PMC5994557 F1
Species: Homo sapiens
Database: Enrichr library PFOCR Pathways 2023
Study: PMC5994557
Set type: genes read from a pathway figure of a published paper
Resource: https://pfocr.wikipathways.org/

Genes (19):
ACHE, AHR, CD4, CDC42, DNAJA2, GFI1, IL21, IL21R, IRF4, JAK2, OGT, PIAS3, PTEN, SMAD2, SMAD3, SMAD4, SMAD7, STAT3, TOB1
